Organism: Homo sapiens
Source: Harmonizome dataset HMDB Metabolites of Enzymes
Set type: metabolite
Association: protein-metabolite associations by manual literature curation
Measurement: association by literature curation

Genes (110):
ACSM3, GPAT2, ACSM2A, ACSF3, ACSM6, SLC27A5, SOAT2, GNPAT, DGAT2L6, AWAT2, ACSL1, MECR, ACOX3, AGPAT5, ACOX2, GCDH, GLYATL1, ACOXL, PPARD, CRAT, ACADM, BAAT, BRD1, ACBD4, DGAT1,
ACOT4, MOGAT1, ACSL5, ACSL6, ACSS2, ACSM5, DBT, ACOT7, BCKDHB, SLC27A3, ACSBG1, PPARG, LPCAT1, LIPC, LPCAT3, GLYAT, ACSF2, ACOT2, TRMO, GPAT4, ACAD8, SLC27A4, MOGAT2, AGPAT4, ACADS,
FABP2, ACBD7, ACSM4, ACADVL, ACOT1, AWAT1, ACOT9, ACOT11, SCP2, BCKDHA, PECR, ACSS1, HADHA, AGPAT3, ACOX1, ACBD6, GPAM, ACSM2B, ACAA2, AGPAT2, LCLAT1, NUDT7, ACAD10, SLC27A2, ACSBG2,
ACAA1, ECHDC1, SCD, SOAT1, DBI, MOGAT3, AASDH, ACSL4, SLC27A1, ACAD11, ACAD9, ACSM1, ACOT8, IVD, ACADSB, GLYATL2, MLYCD, PCCB, ECI2, AGPAT1, ACSS3, PPARA, HADHB, FAR2, LPCAT4,
FAR1, PCCA, ACADL, ACBD3, ALDH6A1, DGAT2, FABP3, GPAT3, ACBD5, ACSL3

Set: Propionyl-CoA
An acyl-CoA that results from the formal condensation of the thiol group of coenzyme A with the carboxy group of propionic acid. (Chemical Entities of Biological Interest Ontology, CHEBI_15539)
Link: http://www.hmdb.ca/metabolites/HMDB01275
